GO term: inner cell mass cell proliferation
Species: Mus musculus
Database: Gene Ontology annotations
Description: The proliferation of cells in the inner cell mass.
Identifier: GO:0001833
Parent terms: is a cell population proliferation; part of blastocyst growth
Aspect: biological process
Evidence codes: IDA direct assay; IMP mutant phenotype

Genes annotated directly (18):
- Palb2 (partner and localizer of BRCA2): acts upstream of or within, IMP (occurs in inner cell mass) PMID:20484223
- Pelo (pelota mRNA surveillance and ribosome rescue factor): acts upstream of or within, IMP PMID:12556505
- Sbds (SBDS ribosome maturation factor): acts upstream of or within, IMP (occurs in inner cell mass) PMID:16914746
- Ints1 (integrator complex subunit 1): acts upstream of or within, IMP PMID:17544522
- Ndel1 (nudE neurodevelopment protein 1 like 1): acts upstream of or within, IMP (occurs in inner cell mass) PMID:16107726
- Gins4 (GINS complex subunit 4): acts upstream of or within, IMP PMID:24244394
- Brca2 (breast cancer 2, early onset): acts upstream of or within, IMP PMID:9171369
- Taf8 (TATA-box binding protein associated factor 8): acts upstream of or within, IMP (occurs in inner cell mass) PMID:11076765
- Sall4 (spalt like transcription factor 4): acts upstream of or within, IMP PMID:16790473
- Dmbt1 (deleted in malignant brain tumors 1): acts upstream of or within, IDA (occurs in embryo) PMID:15452149
- Brd4 (bromodomain containing 4): acts upstream of or within, IMP (occurs in inner cell mass) PMID:11997514
- Prpf19 (pre-mRNA processing factor 19): acts upstream of or within, IMP PMID:17283042
- Zpr1 (ZPR1 zinc finger): involved in, IMP PMID:15767679
- Ncapg2 (non-SMC condensin II complex, subunit G2): acts upstream of or within, IMP PMID:14729962
- Chek1 (checkpoint kinase 1): acts upstream of or within, IMP PMID:10859163
- Cops2 (COP9 signalosome subunit 2): acts upstream of or within, IMP PMID:12972599
- Gins1 (GINS complex subunit 1): acts upstream of or within, IMP (occurs in embryo) PMID:16287864
- Setdb1 (SET domain, bifurcated 1): acts upstream of or within, IMP PMID:14993285
